# fungiform papilla formation

Organism: Homo sapiens
Source: Gene Ontology annotations
Aspect: biological process
Evidence codes: IEA electronic annotation; ISS sequence or structural similarity

The developmental process pertaining to the initial formation of a spongiform papilla from unspecified parts. The fungiform papilla is a mushroom-shaped papilla of the tongue.

Genes annotated directly (2):
- HDAC1 (histone deacetylase 1): involved in, ISS; IEA
- HDAC2 (histone deacetylase 2): involved in, ISS PMID:21093383

Identifier: GO:0061198
Parent terms: is a anatomical structure formation involved in morphogenesis; part of fungiform papilla morphogenesis
